ZNF735 (zinc finger protein 735)
Homo sapiens, ChEA3 tissue library, all tissues

Content: genes co-expressed with the factor in samples of this tissue

Co-expressed genes (300):
PRAMEF27, KHDC1P1, CTB-25J19.1, RP11-257K9.8, PRAMEF15, ZSCAN5B, DUXA, PRAMEF19, PRAMEF9, RP11-88I21.1, TPRX1, PRAMEF6, ZNF679, HNRNPCL2, LEUTX, PRAMEF18, CYP2AC1P, RP11-180I4.1, OR4C2P, HNRNPCL3, RP11-554D14.4, PRAMEF25, PRAMEF4, OR2B2, PRAMEF11,
OR2B6, C3orf85, ZSCAN4, KLF17, MBD3L3, PRAMEF20, PRAMEF17, PRAMEF5, ORC6, PRAMEF14, ZNF280A, RPL9P5, MBD3L2, KHDC1L, AC108059.1, RP11-334E6.2, PRAMEF22, CTB-85P21.1, FOXR1, AC092798.2, RPS3AP24, SLC22A2, TRIM53BP, TRUB2, HNRNPCL1,
FAM151A, ARGFX, BRDT, TBC1D30, MAJIN, RP11-265D19.6, RPL9P7, BIK, ERV3-1, ZNF723, CBX3P2, DPRX, KHDC3L, TSPAN10, ATP13A5, MIGA2, RP11-432M8.17, ABCB5, RP11-321E2.13, TEX11, RP11-21G15.1, NEK5, PRAMEF12, ZNF583, ZIM3,
ZNF506, RFPL4A, KRT18P35, MKRN4P, TRIM60, RP11-624D20.1, RFPL1, C1DP4, CCNE1, CDC27P3, GIP, HDGFL1, RP11-64K12.1, PRAMEF1, SPNS1, GPR63, TAS1R1, ANKRD20A17P, RP11-1217F2.22, TRIM53AP, DPPA5, CEACAMP10, HNRNPCL4, C1DP2, ACBD4,
AC005682.6, PRSS58, GJC1, TANGO6, PABPN1L, RP1-272E8.1, GDF6, ZNF728, SPMIP9, ACTR3C, ELOBP2, UPF3B, RP11-583F2.1, ATP1B3P1, NANOGNB, IL17B, TRIM61, ZNF185, HIPK4, RP11-561N12.2, KCNA1, RBM48P1, CHST12, SYAP1, RP11-46I8.1,
ZNF479, GINS3, KRT42P, DPPA3, NOS1, DAPK2, RP11-153M7.3, CCNA1, SIAH1, RPS6P20, PDCL3, ZNF296, CYB5D2, AP4S1, TRIM75, CTD-2575K13.6, ACTL8, DISP2, MSX2, CTC-435M10.3, PKD1L3, CHST8, RP11-5N19.3, FMR1NB, TANGO2,
SOX15, RP11-366M4.19, HAP1, RP11-432M8.11, CCDC13, POMK, LPO, SLC13A4, AUNIP, METTL21A, SERTAD1, NOL9, KHDC1, OLA1P2, B3GLCT, TSHZ3, FLT3LG, TMC7, METTL15, GPX1P2, AURKC, AC009060.1, CIP2A, COLEC11, PDLIM1,
DPPA3P2, PLA2G15, TMEM92, TNPO1, MDS2, ELOVL7, METTL2A, OOEP, MYEF2, CAVIN2, DNAH7, FRAT2, RP11-480I12.9, MEIKIN, LYPD5, ZBTB8B, WTAPP1, ZP4, ATP5PBP7, FAM169A, GATD1, ZNF726, OPA3, PMCHL1, RPL10L,
CTD-2547L16.3, CAMK1D, SLC22A25, SNAPC2, ANKRD20A10P, LRRC36, TRIM43CP, GHSR, C15orf62, OXT, GOSR1, SPMAP2, VWA5B1, RP11-271C24.3, RHEBL1, TRIM43B, RP11-339B9.1, INSYN1, PLPP2, SSU72L5, SLC9A4, CFAP58, SEC14L4, SSU72L2, DPPA2,
MED15P9, RFPL2, AC008810.1, AL135745.1, MFSD2A, NLRP4, NLRP13, NAA11, DIS3L, TSSC2, PIF1, NIFKP4, H1-7, TEX19, GSTT4, PSMC1P12, CD226, FIGLA, UBXN2A, DMRTB1, DUSP28, DDX6P2, CTD-2014N11.1, ALLC, SSX4,
SSX4B, WDR45, RP11-307A17.2, PPIE, CCDC9B, CTD-2583A14.11, KANSL1, H1-1, RP11-397G5.2, C15orf40, OST4, LYPD4, AOC4P, TOR1B, AC005154.7, AC073333.1, ZNF394, ZNF486, AF165138.7, SPRING1, NAALADL2, VPS33B, SPMIP5, EOLA2, OPHN1,
ZNF70, RPL13AP20, GATA6, MATN4, PCGF5, TALDO1, GPATCH3, ZNF850, MTND2P31, GDF9, ZNF534, NUP42, RP11-428P16.3, PIWIL2, SERTAD3, MOSPD2, ZKSCAN3, MSRA, ZNF716, PANO1, AC004813.1, CORO2A, OR8G5, AC129778.2, PCGF1
